ISX (intestine specific homeobox)
Homo sapiens, ChEA3 tissue library, liver

Content: genes co-expressed with the factor in samples of this tissue

Co-expressed genes (300):
RCBTB1, HSP90B1, TRNP1, RFX6, HSPA5, PDIA4, AC087762.1, RPRM, GOLM1, PDIA6, PLEKHH1, CXCL17, PDIA3, HNRNPA1P27, CDX2, SLC1A3, ZG16, TSPYL2, MANF, HYOU1, DNAJB11, SPINK1, MS4A18, CASK, SPINT1,
MOSPD1, HEPH, AFP, PRSS46P, LGI4, HS6ST2, CRELD1, CLDN18, NEDD4L, GPC3, PKDCC, MAGED4B, ZNF165, PGF, SOAT2, IHH, DUSP13B, CALR, AC226119.4, AK4, FLRT3, PARM1, RAB15, ZSCAN12P1, GGTLC5P,
H2AP, ESRP1, OCLN, CRELD2, ATP2A2, ZNF558, HNRNPA1P64, F11R, C1QL2, NECTIN2, GGT3P, SMARCA1, BCORL1, ZDHHC9, COL4A6, RP11-420K14.1, COL4A5, CDS1, EPCAM, MEP1A, HMGB3P31, MIA-RAB4B, ZNF204P, PRDX4, PHF8,
OTX2, MAGED1, TMED9, UBQLN4, ZNF761, EBF4, HOOK3, LAMA1, TMEM50B, EDA, TBC1D3K, MYO3A, XXBAC-BPG111L9.8, JADE3, MOGS, ACSL4, IGSF3, LCN9, RP5-1187M17.10, CH17-248H7.2, STX3, S100A13, CNOT11, PVR, SLC35A2,
ALPK3, HEPACAM2, SSXP10, RP11-417L14.1, RCC2P6, DDOST, ZNF614, PRKCSH, PDE9A, DDIT3, HERPUD1, NR6A1, NR0B1, SETD6P1, TOP3B, NRDC, PDIA5, ZNF223, STT3B, DNASE1, OFD1, ZMYM3, SLC25A36, AC013268.3, NAP1L4P1,
RPN2, NEU1, OCRL, CEACAM19, PTPRM, LMTK3, CLDN6, MERTK, SEL1L, ERP44, SLC39A7, TNFRSF10B, DNAJC3, MAP3K9, BIN1, BATF3, SEMA6A, MORF4L2, SLC9A6, VN1R51P, SYTL5, STT3A, DUOX2, FMOD, DOCK3,
ASXL1, TRPV6, MYRFL, TYRO3, STK39, CTD-2503O16.1, CACNA1F, ANAPC4, TCEAL9, FGB, UNC93A, KDM5C, GULP1, OVOL2, VAT1, SALL4, KLHL1, FLRT2, FYRD1, CANX, NUDT9, MSTO1, C5, CRIPTO, ZBTB40,
OOSP2, SCMH1, GAS2L1P2, IGF2BP2, NUCB1, BCAM, ZSCAN4, TFCP2L1, OR8Q1P, SLC29A2, ERP29, AC078899.3, SYT6, AFDN, TCF7L1, P2RY6, SURF4, DAGLA, CD3D, GANAB, BRICD5, MIS12, RFPL3, MBD1, CAPN12,
FAM163A, ASRGL1, MSTO2P, CCDC120, AK4P1, FAM174B, NSUN7, KCND1, ALOX15B, ASB12, AKAP17A, ATP9A, CTD-2331H12.5, ZNF211, RRBP1, GGA3, MIER3, ZSWIM5P2, LL0XNC01-131B10.2, SI, ERMP1, C20orf202, DSC2, ATP1A1, SLC44A3,
CPHL1P, MAP3K15, GFPT1, KLB, CNKSR1, RGL3, TMEM164, NFRKB, OVOL1, PDCL3P4, LRRC1, PGM3, SLC9A7, CGN, PACSIN2, LINC01556, UBE2Q2, P4HB, MRPL18, SLC26A3, FKBP11, KPNA3, EDA2R, C1orf116, TMEM41B,
CYMP, ZNF177, PWWP3B, ALDH18A1, VANGL2, PI4KAP2, F2RL1, GJA1, PLXNA3, ZNF160, FOXA1, ABCA7, IDH1, CAPRIN2, CTPS2, NINL, TOP6BL, FAM219B, TBL1X, DRAXINP1, AP3D1, SKP2, CLEC18C, SCAP, CLSTN3,
CIB2, MOV10, APLP2, ATP1B1, RP11-134F2.8, OSBPL2, SEC31A, ZNF189, ENTPD6, IL37, RP1-4G17.5, RPS6KA3, LOXL4, RAB17, SOS1, SIPA1L1, PGAP6, OR2AG1, CMTM4, PLEKHG6, WSB1, UBA1, TCP1, PSEN1, APBB1
